Gene set: SKNFI
Species: Homo sapiens
Database: Harmonizome dataset CCLE Cell Line Gene CNV Profiles
Description: Neuroblastoma cell line; derived in 1979 from a bone marrow metastasis from a 11 year old Caucasian male with poorly differentiated embryonal neuroblastoma. (BRENDA Tissue and Enzyme Source Ontology, BTO_0004218)
Set type: cell line
Association: gene-cell line associations by copy number variation of gene across cell lines
Measurement: copy number variation by microarray

High copy number (1099):
FAM117B, LINC01621, CWC27, SPATA31A6, LAP3, DPY19L2, CNTNAP3B, FAM90A1, FAM86FP, ADAM28, TNFSF13B, SLC2A3, SLC2A14, DIRC3, MRPL28, MST1P2, LINC02915, LINC02249, CHRFAM7A, TSLIG3B, SPRED1, RASGRP1, LINC02694, JMJD7, PLA2G4B,
JMJD7-PLA2G4B, TMCO5A, PLA2G4D, PLA2G4E, KNSTRN, PHGR1, DISP2, CCDC9B, GPR176, ANKRD63, SRP14, MIR4310, EIF2AK4, MAPKBP1, EHD4, MRPL42P5, RPUSD2, IVD, CHST14, BAHD1, MIR627, TMEM87A, UBR1, CDAN1, TTBK2,
OIP5, OIP5-AS1, CHP1, EXD1, NDUFAF1, NUSAP1, HAUS2, LRRC57, PAK6-AS1, BUB1B, PAK6, BMF, PLCB2, TCTN2, ITPKA, TYRO3, LTK, MIR626, MGA, SPTBN5, TGM5, TGM7, ZSCAN29, EPB42, LCMT2,
MAPDA, CCNDBP1, TMEM62, TUBGCP4, NSMCE3, BLOC1S6, SNAP23, CNTNAP2, DUOX1, DUOXA1, DUOXA2, RTF1, VPS39, GANC, CAPN3, PLA2G4F, EIF3J, EIF3J-DT, CTDSPL2, TERB2, GJD2, UBE3A, GOLGA6L7, LOC100289656, MIR4510,
PDCD6IPP2, DPH6-DT, MIR147B, SLC30A4, COXFA4L3, HMGN2P46, STARD9, ZNF106, SRP14-DT, SHF, TP53BP1, THBS1, CSNK1A1P1, WHAMMP2, KATNBL1, RPAP1, KNL1, SLC28A2, ELL3, SERF2, MIR1282, SERINC4, HYPK, MFAP1, SERF2-C15ORF63,
PATL2, B2M, SPG11, KLHL7-DT, EMC7, PGBD4, MAP1A, GOLM2, GATM, AFG2B, RAD51-AS1, LOC145845, PDIA3, SNORD115-47, SNORD115-42, SNORD115-45, SNORD115-44, SNORD115-48, SNORD115-41, SNORD115-40, SQOR, LPCAT4, NUTM1, EMC4, NOP10,
SLC12A6, GCHFR, RMDN3, DNAJC17, C15orf62, FSIP1, AVEN, CHRM5, MEIS2, TMCO5B, ZFYVE19, PIN4P1, WDR76, TRIM69, MIR3942, ZNF770, ANP32AP1, AQR, ACTC1, MIR4715, GABRA5, CATSPER2P1, RAD51, FREM3, TJP1,
SNORD115-1, SNORD115-20, SNORD115-23, SNORD115-22, SNORD115-25, SNORD115-24, SNORD115-26, SNORD115-28, SNORD115-37, SNORD115-33, SNORD115-30, PWAR4, SNORD115-34, SNORD115-35, SNORD115-38, SNORD115-39, SNORD115-14, SNORD115-16, SNORD115-17, SNORD115-27, SNORD115-18, SNORD115-19, SNORD115-13, ENTREP2, CCDC32,
CDIN1, OCA2, PPP1R14D, INO80, ATP10A, KLF13, LOC283710, DLL4, LINC00929, PWAR1, SNORD115-2, SNHG14, SNORD115-21, SNORD115-31, SNORD115-15, SNORD115-32, RHOV, GOLGA8B, GREM1, OTUD7A, HERC2P9, MEIS1, APBA2, FRMD5, SNORD116-8,
SNORD116-5, SNORD116-7, SNORD116-2, SNORD116-6, SNORD116-25, SNORD116-27, SNORD116-21, SNORD116-10, SNORD116-12, SNORD116-24, SNORD116-26, SNORD116-22, SNORD116-23, SNORD116-28, SNORD116-4, SNORD116-1, SNORD116-20, SNORD116-29, SNORD116-19, SNORD116-18, SNORD116-11, SNORD116-13, SNORD116-15, SNORD116-14, SNORD116-17,
SNORD116-16, SNORD64, SNORD107, SNORD108, PWARSN, PWAR5, SNORD116-9, SNORD116-3, VPS18, CHAC1, GABRB3, SPINT1, PIWIL1, DUOX2, COPS2, NDUFAF4P1, MIR4716, FZD10, FZD10-AS1, LOC100190940, SLC44A5, SNURF, SLC15A4, GLT1D1, MIR3612,
SECISBP2L, SLC12A1, DPH6, CTXN2, SH2D4A, SCG5, FMN1, PPIP5K1, TAS2R43, LOC100128714, DUT, FBN1, DRAM1, LINC01257, RAN, SLC24A5, MYEF2, SLC6A10P, STX2, EID1, RIMBP2, CEP152, SHC4, MIR211, MTMR10,
FAN1, SNORD115-3, SNORD115-4, SNORD115-6, SNORD115-7, SNORD115-8, LINC02393, SFSWAP, ISL2, C12orf42, STAB2, NOS1, WASHC3, NUP37, IGF1, PMCH, MIR4472-2, PARPBP, SNORD115-43, SNORD115-29, SNORD115-36, SNORD115-11, SNORD115-10, KSR2, SLC41A2,
SNRPN, UTP20, SPIC, ARL1, MYBPC1, SYCP3, CHPT1, RFC5, WSB2, TYRO3P, SNORD115-5, SNORD115-9, SNORD115-12, HERC2P10, LINC00485, ASCL1, PHETA1, LRCOL1, P2RX2, NRG4, FBXO22-AS1, FBXO22, GALK2, MIR4313, CIMAP1C, DNM1P35,
MMP17, MIR4497, ADGRD1, TRPV4, GLTP, TCHP, GIT2, SLTM, C12orf76, ANKRD13A, MIR135A2, MIR620, MIR4303, PUS1, TCP11L2, DDX51, NOC4L, CKAP4, MIR1251, NUAK1, LOC91450, SH2D7, FAM81A, GNPTAB, POLR3B,
SLC5A8, MAP1LC3B2, ALDH1L2, LINC00173, PGAM5, PXMP2, IDH3A, CIB2, GCNT3, BNIP2, GTF2A2, CLLU1-AS1, CLLU1, LOC645752, BTG1, NDUFA12, SLC17A8, ANO4, GAS2L3, NR1H4, POLE, PAH, FGF7, LINC00507, DTWD1,
MIR2116, SH2B3, LDHAL6B, CCDC63, PPP1CC, FBXO21, HVCN1, TESC, ACTR6, GOLGA2P5, MIR1827, BRAP, MORN3, ORAI1, ACACB, SNORD109A, SNORD109B, FOXN4, GABRG3, FAM222A, FAM222A-AS1, RNF111, IFT81, SPRING1, RNFT2,
HRK, MIR3922, TMEM263, MTERF2, LOC100130238, SNORA49, ULK1, EP400P1, EP400, GALNT9, TBC1D2B, FOXB1, WASHC4, TP53TG3D, SETD1B, LINC01089, ANKLE2, HPD, RHOF, PRDM4, ASCL4, PWP1, MED13L, TSPAN3, CCNB2,
KRT19P2, MIR492, PLEKHG7, TMEM266, LINC01619, FAM227B, DEPDC4, SCYL2, GOLGA6A, NEIL1, MIR631, MAN2C1, NT5DC3, COMMD4, GOLGA6D, GOLGA6C, PRMT2IP, ACSBG1, MIR1266, ETFA, GNB5, CUX2, MYL2, VHRT, NEDD1,
MIR1272, RBPMS2, PIF1, PLEKHO2, TDG, HSP90B1, UQCC6, MIR3652, MYO1E, ACOT2, DNAJA4, SKIC8, ANAPC7, HYKK, TCTN1, CHRNA5, PSMA4, IREB2, ATXN2, WHAMMP1, LRRC42, TMEM120B, FICD, ISCU, SART3,
CMKLR1, WSCD2, BCL2L10, MMAB, MVK, SLC9A7P1, LOC728739, LOC100505978, CRY1, LOC643770, CORO1C, LOC253044, USP30-AS1, SVOP, DAO, ALKBH2, USP30, UNG, PSMD9, BCL7A, GOLGA3, HDC, SLC27A2, SSH1, CFAP251,
CHFR, LINGO1, LINC00597, MAPK10, PSTPIP1, ST20-AS1, MTHFS, ST20-MTHFS, ST20, SNX33, CSPG4, UBL7-DT, UBL7, NR2C1, FGD6, HSP90AB4P, LOC283731, MIR186, ZRANB2, ZRANB2-AS1, CRABP1, TTC41P, RNF34, PPCDC, ATP8B4,
SCAMP5, IGDCC3, MYO5C, PDCD7, UBAP1L, CLPX, KBTBD13, SPG21, ANKDD1A, CHRNA3, CHRNB4, GOLGA8IP, OAZ2, PCLAF, TRIP4, CILP, C2CD4A, ZNF609, MINAR1, DCN, ARPC3, GPN3, VPS29, FAM216A, ATP2A2,
RAD9B, CTSH, MORF4L1, PPTC7, ADAMTS7, MIR184, ALDH2, ISLR2, ISLR, TMED3, STRA6, MRPL42, LYSMD2, UBE2N, FBRSL1, SELPLG, TMEM119, PRH1-PRR4, ZNF280D, TMOD2, TMOD3, LEO1, KCTD10, MAPK6, GOLGA8T,
UBE3B, SIN3A, UBE2Q2, C12orf75, RIC8B, HCFC2, NFYB, RCN2, MAPKAPK5-AS1, ADAM1A, ERP29, TMEM116, IMP3, LOC440117, MTFMT, RASL12, SLC51B, BCL2A1, RMST, RFX4, LOC100287944, SEMA7A, LINC00927, VEZT, MIR331,
MIR3685, LOC729739, CYP11A1, NOPCHAP1, WDR72, SLC25A3, SNORA53, KCNH3, MCRS1, FAM186B, PRPF40B, SNUPN, ALDH1A2, EDC3, CLK3, CAMKK2, ANAPC5, LINC00943, SCAMP2, KDM2B, PTPN9, IGDCC4, ARID3B, FAM219B, MPI,
COX5A, RPP25, PARP16, MIR5700, ICE2, CEP83-DT, RPL6, AP4E1, DCAF13P3, GLT8D2, SNRPF, DPP10, LUM, KERA, RASGRF1, LOC646938, ANKRD34C, LOC145783, EEA1, SCG3, DMXL2, HCN4, MLXIP, CCDC33, SOCS2-AS1,
SOCS2, C2CD4B, LOC100335030, AQP9, PTGER3, LINC00939, RSL24D1, PRAMEF11, LINC00944, TMPO, TMPO-AS1, APPL2, GABPB1-IT1, MIR4712, GABPB1-AS1, ZNF605, GABPB1, HEXA-AS1, ZNF10, TUBA1C, SNORD16, RPL4, SNORD18A, SNORD18C, SNORD18B,
TUBA1A, TUBA1B, LMBR1L, DHH, HMG20A, OGN, MGC15885, ONECUT1, DIABLO, B3GNT4, IL31, LRRC43, VPS33A, RAB11A, OAS3, OAS2, ABTB3, IL16, CKMT1B, ELK3, CYP1A1, P2RX4, CDK17, CYP1A2, TEX9,
ARPP19, LMAN1L, ULK3, CPLX3, MIR4513, CSK, MIR4311, LOC100128554, STARD5, TMC3, MYO5A, TMCC3, USP44, TMEM233, CCER1, LINC00615, MIR190A, GLDN, MIR4713, TIPE3, HCAR3, HCAR1, DENR, OAS1, CYP19A1,
RPH3A, VPS13C, HCAR2, NAA25, NEO1, MIR628, ACAD10, PIERCE2, P2RX7, MNS1, DNAJC22, TROAP, C1QL4, BCDIN3D-AS1, BCDIN3D, MYO1H, NCKAP5L, EID3, TMBIM6, REC114, LOC100134317, NPTN, AMDHD1, LOC145837, MIR629,
TLE3, CACNB3, ADAM10, MAPKAPK5, TPTE, CRADD, TBX5, TBX5-AS1, LINC00593, SNAPC5, SCARNA14, INSYN1, CD276, RHEBL1, TBC1D21, PRPH, KMT2D, PLXNC1, ZFAND6, FAH, DIS3L, CEP83, SPATS2, TLNRD1, MESD,
MIR4514, LOC729911, ZNF26, TRAFD1, TIPIN, ZNF268, PLBD2, CFAP161, INTS14, EPYC, CCDC92, STOML1, SNX22, PPIB, DDX55, SNX1, LHX5, SDSL, SDS, DPP8, TMEM202, LACTB, RSRC2, RPS27L, MIR4511,
CDK2AP1, SBNO1, PRKAB1, HEXA, HSPB8, LINC00934, KNTC1, HIP1R, VPS37B, CCDC62, MIR630, NTN4, HNF1A-AS1, HNF1A, POLR2M, APH1B, OASL, C12orf43, ABCB9, CA12, MIR4304, ARL6IP4, OGFOD2, ARHGAP11A, DNAAF4,
RFX7, ARNT2, HECTD4, ADPGK-AS1, HIGD2B, LOC283332, RPLP1, KIF23, USP8, ANP32A-IT1, MIR4312, FAIM2, CORO2B, TRPM7, PIGB, EWSAT1, PEBP1, SPPL2A, WNT1, HAL, WNT10B, LOXL1-AS1, LOXL1, LTA4H, GGNBP2,
DDN, MAP2K1, ABHD17C, ZNF140, USP3-AS1, FBXL22, SCN8A, FIGNL2, RBM19, TBX3, ACVRL1, NTS, METAP2, LARP4, SMAD6, PRKAG1, CHRNA7, LCTL, ZWILCH, AACS, C15orf61, IQCH-AS1, IQCH, ACADS, MIR549A,
ARIH1, GARIN6, GOLGA6B, CFAP73, SLC8B1, DDX54, RITA1, DRC10, TPCN1, DTX1, APAF1, IKBIP, ZRANB2-DT, STRC, LARP6, THAP10, CERS5, COX14, GPD1, FKBP11, RND1, DRC2, DDX23, ARF3, ATP6V0A2,
DNAH10, MYO9A, PEAK1, TCF12, ATOSA, SNRNP35, RILPL1, MIR3908, TMED2, TPM1, LOC100507091, E2F7, FEM1B, CSNK1G1, MTRFR, MPHOSPH9, ITGA11, SUDS3, RAB8B, CIAO2A, MIR1178, SLC24A1, DENND4A, CELF6, CLIP1-AS1,
MYZAP, PKM, RILPL2, PARP6, GCOM1, KMT5A, ANKRD33, TMEM132C, LIPK, NR2E3, FAM186A, CCPG1, MIR1293, LIMA1, LINC00926, LIPC, SPESP1, SENP8, AQP2, AQP6, AQP5, ADPGK, BBS4, MIR4701, ADCY6,
PAQR5, USP50, BICDL1, FMNL3, ANP32A, MUCL1, RAB27A, LINC00665, TAMALIN, ATG101, ACVR1B, NR4A1, ATP2B1-AS1, ASIC1, DIP2B, AAGAB, MEGF11, DAPK2, SMARCD1, MIR4700, UNC119B, DNAAF4-CCPG1, RACGAP1, RASAL1, GRAMD2A,
MLEC, CABP1, DAZAP2, ANXA2, CELA1, NEDD4, GALNT6, TMPRSS12, POU6F1, SPMIP11, BIN2, ALX1, SMAGP, LETMD1, HIGD1C, SLC11A2, ATF1, CALML4, CSRP2, ZDHHC17, CIT, PITPNM2, USP3, ZCCHC8, CEMIP,
SRRM4, CLIP1, CCDC59, PYGO1, SPPL3, SMAD3, TMEM132B, MIR4498, RAB35, OR6C3, RLIG1, CGNL1, OR6C75, POP5, RASSF9, ZC3H11D, POC1B-GALNT4, GALNT4, SAXO2, ATP2B1, KRT80, GLYCAM1, PTPN11, ZNF84, DHX37,
DCD, LACRT, MEX3B, CEP290, TMTC3, TFCP2, HERC1, SLC4A8, TSPAN19, KITLG, CSRNP2, LRRIQ1, CLN6, BBS10, OSBPL8, KRT73, RFLNA, EIF2B1, LALBA, OR8S1, MIR617, ANP32D, LYLDT1, GLCE, RYR3,
ZNF664, LOC643339, METTL25, SKOR1, UNC13C, PRTG, OR6C65, NUDT4, OR6C1, RPLP0, GCN1, PIAS1, TESPA1, NEUROD4, EFL1, LINC02874, OR6C76, OR6C2, PPP1R1A, PDE1B, MIR5188, UBC, CR1

Low copy number (473):
OMG, SPRTN, MIR766, COA6, MIR4671, LOC149373, GNPAT, FSAF1, GTF2A1L, SNRPD2P2, SEPTIN6, EXOC8, COL23A1, EVI2B, STON1-GTF2A1L, EVI2A, RAB11FIP4, TRIM67, MIR4753, LINC01132, IRF2BP2, RBM34, RARS1, MIR103A1, PANK3,
FBLL1, MIR103B1, CDKN2D, ZNF653, KRI1, MIR1238, TIMM29, ATG4D, YIPF2, CDC37, MIR1181, TYK2, FDX2, ZGLP1, RAVER1, CNN1, ELOF1, ECSIT, ODAD3, PRKCSH, ELAVL3, AP1M2, PLPPR2, MIR199A1, TMED1,
MIR4748, RGL3, TMEM205, RAB3D, ANGPTL8, S1PR5, SWSAP1, EPOR, SLC44A2, PDE4A, SNX27, TBC1D9B, LTC4S, MIR1229, MGAT4B, MIR340, ZNF454, ZNF879, ZNF354C, RUFY1, HNRNPH1, CANX, MAML1, CBY3, SPATA31J1,
B3GALNT2, GGPS1, TBCE, ARID4B, ERO1B, MIR1537, HEATR1, EDARADD, LGALS8-AS1, LINC00184, C5orf58, OR2T35, LYST, ZNF256, NHP2, RMND5B, N4BP3, GMCL2, FAM153CP, PROP1, MAPK9, SCGB3A1, CNOT6, DBN1, PFN3,
PRR7, GRK6, PRR7-AS1, F12, DDX41, PDLIM7, B4GALT7, DOK3, FAM193B, TMED9, SLC34A1, MIR4634, MSX2, DRD1, SFXN1, ZNF669, LINC02897, VN1R5, ZNF496, OR2C3, OR2W5, GCSAML-AS1, NLRP3, OR2G3, MIR3916,
OR2G2, GCSAML, OR13G1, OR2AK2, OR2W3, OR1C1, AHCTF1, OR6F1, OR2L8, OR2T8, OR2M1P, LINC01341, MIR4754, ZNF497, A1BG, A1BG-AS1, GPRIN1, RNF44, CDHR2, ZSCAN22, ARL10, KIAA1191, ZNF837, MIR3912, HIGD2A,
NOP16, SNCB, MIR4281, LOC100507387, LINC01366, FGFR4, RGS14, PRELID1, RAB24, MXD3, LMAN2, SPDL1, MIR378E, NID1, OR2T34, DRC8, MIR4677, THOC3, OR2L3, OR2L5, OR2L2, HNRNPU, LOC646862, ZNF584, COX20,
RPS5, ZNF446, ZNF324B, ZNF324, SLC27A5, FAF2, CLTB, RPS7P5, ZNF670, ICAM1, MRNIP, PCNX1, LOC145474, VN1R1, ZNF749, ZNF17, ZNF549, ZNF550, ZNF772, ZNF530, ZNF134, ZIK1, ZNF416, AACSP1, ZNF354B,
ZNF124, MIR218-2, DNM2, ILF3-DT, QTRT1, MIR638, CCDC159, LINC00582, LINC01354, OR14I1, NF1, LYPD8, TSNAX, CEP89, ZNF488, CARM1, KANK2, C19orf38, SQSTM1, RNF130, OR2G6, ZFYVE1, DCAF4, LOC255654, TFB2M,
CNST, LGALS8, ZNF586, FKBP1AP1, ZNF418, ZNF776, ZNF587, OR2T29, ZNF814, ZNF417, FLT4, CPEB4, OR2L1P, ZNF695, OR2B11, OR14A16, OR11L1, OR2M5, RPL26L1, LOC100268168, SIMC1, NPM1, EIF4E1B, DUSP1, SNORA74B,
KCNMB1, FGF18, ATP6V0E1, CREBRF, GABRP, NKX2-5, BOD1, CPLX2, RANBP17, ZNF346, UIMC1, ZNF587B, FOXI1, TSPAN16, SEC22A, ZBTB18, ADSS2, PSG8, GNG4, ERGIC1, DESI2, SCCPDH, EXO1, OPN3, CHML,
MAP1LC3C, KMO, LINC01139, FH, HSPG2, ICAM3, ZNF670-ZNF695, ICAM5, ICAM4, ZBTB45, ZNF8, OR2T12, OR2M7, OR2T33, OR14C36, OR2M2, OR2M4, OR2M3, OR2T6, OR2T1, ZNF274, LOC100128398, C19orf18, ZSCAN1, SNORD56B,
ZNF460, AURKC, ZNF805, ZNF264, DUXA, ZIM3, TRAPPC2B, ZNF543, ZNF547, ZNF304, ZNF548, ZNF671, ZSCAN4, ZNF773, ZNF211, BTNL9, VSIG10, ZFP2, PHYHIPL, ZNF354A, CLK4, MAP3K21, DISC2, DOCK6, SPC24,
ITPK1, MTR, PHYKPL, HNRNPAB, OR2Y1, HEIH, LINC00847, MGAT1, ZFP62, LOC202181, NSG2, C5orf47, FLJ16171, TRIM58, TLX3, PGBD2, HK3, BNIP1, NEURL1B, STC2, LOC285593, LOC643201, UNC5A, TSPAN17, MIR585,
SPMIP3, NBN, GREM2, USP29, ZP4, LOC100130331, MIR4638, TRIM41, OR2T4, ZNF544, ZNF606, ZNF135, ZSCAN18, ZNF329, ZNF551, ZNF154, MDFI, TRIM28, ILF3, MIR4427, ZNF692, MAP10, ZNF672, KCNK1, WWC1,
GRM6, ADAMTS2, ZNF552, CLPSL1, GFPT2, FBXW11, TARBP1, LOC339529, MIR3123, CEP170, BICC1, LCP2, OR2V1, TRIM7, TRIM52, FAM13C, EFCAB9, CHMP2A, UBE2M, MIR3124, SIPA1L2, UBTD2, SH3PXD2B, OR2T10, SUZ12P1,
OR2T11, CATSPERE, WDR64, CHRM3, RASGEF1C, MZF1, SHISAL1, ZNF419, NTPCR, NSD1, CAD, SDCCAG8, ZNF595, OR2V2, OR2T5, LOC100131691, SIPA1L1, SH3BP5L, GALNT15, ZNF718, MINDY2, SMARCAL1, CENPBD2P, DPF3, SNORD96A,
EGLN1, DISC1, TSNAX-DISC1, TOMM20, SNORA14B, INSYN2B, THSD7A, SLC35F3, KIF26B, KEAP1, CCDC88C, ACTN2, JAZF1, DLG2, GPR137B, HRH2, SNORD95, KCNIP1, SLC14A2, RACK1, TRPM1, LINC01347, LDLR, PCNX2, CCBE1,
TLN2, LINC01270, OR2L13, DOCK2, STK10, FAM153B, HERC2, OR2T2, OR2T3, RYR2, AKT3, PLD5, FARS2, DUX4L4, RGS7, TTC7B, NXN, SMARCA4, MDGA2, BRD9, OR2T27, LOC728554, PEX14
